Organism: Homo sapiens
Source: Probes & Drugs

Targets (4):
- AMPC: biochemical pActivity 4.25
- FBXO3 (F-box protein 3): biochemical pActivity 5.55
- M1AAP: biochemical pActivity 4.03
- GAA (alpha glucosidase): biochemical pActivity 4.3

Compound: AKOS003197197
